hypokalemia
Mus musculus, Alliance of Genome Resources disease annotations

Abnormally low potassium concentration in the blood. It may result from potassium loss by renal secretion or by the gastrointestinal route, as by vomiting or diarrhea. It may be manifested clinically by neuromuscular disorders ranging from weakness to paralysis, by electrocardiographic abnormalities (depression of the T wave and elevation of the U wave), by renal disease, and by gastrointestinal disorders. (Dorland, 27th ed)

Identifier: DOID:4500
Synonyms: hypokalemias; hypopotassemia; hypopotassemias; potassium deficiency disorder
Parent terms: is a mineral metabolism disease; is a Water-Electrolyte Imbalance
Evidence codes: IEA electronic annotation

Associated genes (4):
- Rhcg (Rh family C glycoprotein): marker via orthology, IEA based on Rhcg (Rno)
- Kcnj16 (potassium inwardly-rectifying channel, subfamily J, member 16): implicated via orthology, IEA based on Kcnj16 (Rno)
- Atp12a (ATPase, H+/K+ transporting, nongastric, alpha polypeptide): marker via orthology, IEA based on Atp12a (Rno)
- Akr1b1 (aldo-keto reductase family 1 member B): marker via orthology, IEA based on Akr1b1 (Rno)
